Organism: Candida tropicalis MYA-3404
Source: Gene Ontology annotations
Aspect: molecular function
Evidence codes: IEA electronic annotation

Genes annotated directly (2):
- KGD1 (alpha-ketoglutarate dehydrogenase): enables, IEA
- PDA1 (pyruvate dehydrogenase (acetyl-transferring) subunit E1 alpha): enables, IEA

GO term: oxidoreductase activity, acting on the aldehyde or oxo group of donors, disulfide as acceptor
Catalysis of an oxidation-reduction (redox) reaction in which an aldehyde or ketone (oxo) group acts as a hydrogen or electron donor and reduces a disulfide.
Identifier: GO:0016624
Synonyms: oxidoreductase activity, acting on the aldehyde or oxo group of donors, disulphide as acceptor
Parent terms: is a oxidoreductase activity, acting on the aldehyde or oxo group of donors
Child terms with annotated genes: oxoglutarate dehydrogenase (succinyl-transferring) activity (1); pyruvate dehydrogenase (acetyl-transferring) activity (1)
